TG(24:0/15:0/20:2n6)
Homo sapiens, Harmonizome dataset HMDB Metabolites of Enzymes

Link: http://www.hmdb.ca/metabolites/HMDB47040
Set type: metabolite
Association: protein-metabolite associations by manual literature curation
Measurement: association by literature curation

Genes (34):
APOB, APOC3, MOGAT3, CETP, APOA5, CPT1A, LIPE, MOGAT2, DGAT2, CEL, LIPG, PNPLA3, DGAT1, MOGAT1, LIPC, PNLIPRP2, LIPF, MTTP, CD36, CES1, SLC27A1, PNPLA4, PLB1, MGLL, APOA1,
PNLIPRP1, CPT1B, CPT2, APOE, P4HB, APOA4, PNLIP, LPL, LIPA
